PD118778
Homo sapiens, Probes & Drugs

Targets (19):
- ALDH1A1 (aldehyde dehydrogenase 1 family member A1): biochemical pActivity 4.4
- ATM (ATM serine/threonine kinase): biochemical pActivity 4.75
- BLA(TEM-2): cellular pActivity 5.59
- CASP1 (caspase 1): biochemical pActivity 5.6
- CASP7 (caspase 7): biochemical pActivity 5.7
- HBB (hemoglobin subunit beta): biochemical pActivity 5.0
- HCRTR1 (hypocretin receptor 1): cellular pActivity 5.85
- HSD17B10 (hydroxysteroid 17-beta dehydrogenase 10): biochemical pActivity 4.4
- HTT (huntingtin): biochemical pActivity 6.2
- KDM4E (lysine demethylase 4E): biochemical pActivity 4.6
- KMT2A (lysine methyltransferase 2A): biochemical pActivity 5.55
- LEF: biochemical pActivity 5.6
- MAPT (microtubule associated protein tau): biochemical pActivity 5.5
- MEN1 (menin 1): biochemical pActivity 5.55
- NPC1 (NPC intracellular cholesterol transporter 1): biochemical pActivity 5.25
- NPSR1 (neuropeptide S receptor 1): biochemical pActivity 5.9
- SMN1 (survival of motor neuron 1, telomeric): biochemical pActivity 4.75
- TLR9 (toll like receptor 9): cellular pActivity 5.47
- TSHR (thyroid stimulating hormone receptor): biochemical pActivity 6.9
